GO term: hydrogen peroxide catabolic process
Species: Pseudomonas aeruginosa PAO1
Database: Gene Ontology annotations
Description: The chemical reactions and pathways resulting in the breakdown of hydrogen peroxide (H2O2).
Identifier: GO:0042744
Synonyms: H2O2 catabolic process; hydrogen peroxide breakdown; hydrogen peroxide catabolism; hydrogen peroxide degradation
Parent terms: is a catabolic process; is a hydrogen peroxide metabolic process
Aspect: biological process
Evidence codes: IBA biological aspect of ancestor; IEA electronic annotation

Genes annotated directly (1):
- katA (catalase): involved in, IEA; IBA

Genes annotated directly: involved in, IBA (5):
PA3529, katE, ahpC, katB, PA0848
